Organism: Homo sapiens
Source: Harmonizome dataset GO Biological Process Annotations 2025
Set type: biological process
Association: gene-biological process associations from curated gene annotations
Measurement: association by literature curation

Genes (8):
- CC2D2A (coiled-coil and C2 domain containing 2A)
- CC2D2B (coiled-coil and C2 domain containing 2B)
- MAPK15 (mitogen-activated protein kinase 15)
- NPHP4 (nephrocystin 4)
- SPATA7 (spermatogenesis associated 7)
- TCTN1 (tectonic family member 1)
- TCTN2 (tectonic family member 2)
- TMEM107 (transmembrane protein 107)

Set: protein localization to ciliary transition zone
Link: http://amigo.geneontology.org/amigo/term/GO:1904491
